Set: PMC5364060-NIHMS808256-supplement-supp table1.xlsx-ST1a-LS Pathways Down - Genes-Fatty Acid Metabolism
Species: Homo sapiens
Database: Enrichr library Rummagene signatures
Study: PMC5364060
Set type: gene sets mined from supplementary tables of open-access papers
Resource: https://rummagene.com/

Labelled down (67):
- AADAT (aminoadipate aminotransferase)
- ACOT1 (acyl-CoA thioesterase 1)
- ACOT2 (acyl-CoA thioesterase 2)
- ACOX1 (acyl-CoA oxidase 1)
- ADH7 (alcohol dehydrogenase 7 (class IV), mu or sigma polypeptide)
- ADSL (adenylosuccinate lyase)
- ALDH3A2 (aldehyde dehydrogenase 3 family member A2)
- ALDH9A1 (aldehyde dehydrogenase 9 family member A1)
- APEX1 (apurinic/apyrimidinic endodeoxyribonuclease 1)
- AUH (AU RNA binding methylglutaconyl-CoA hydratase)
- BCKDHB (branched chain keto acid dehydrogenase E1 subunit beta)
- BLVRA (biliverdin reductase A)
- BMPR1B (bone morphogenetic protein receptor type 1B)
- BPHL (biphenyl hydrolase like)
- CD1D (CD1d molecule)
- CEL (carboxyl ester lipase)
- CPT1A (carnitine palmitoyltransferase 1A)
- CRYZ (crystallin zeta)
- CYP1A1 (cytochrome P450 family 1 subfamily A member 1)
- D2HGDH (D-2-hydroxyglutarate dehydrogenase)
- DHCR24 (24-dehydrocholesterol reductase)
- DLD (dihydrolipoamide dehydrogenase)
- ELOVL5 (ELOVL fatty acid elongase 5)
- ENO3 (enolase 3)
- FH (fumarate hydratase)
- GAD2 (glutamate decarboxylase 2)
- GAPDHS (glyceraldehyde-3-phosphate dehydrogenase, spermatogenic)
- GCDH (glutaryl-CoA dehydrogenase)
- GPD2 (glycerol-3-phosphate dehydrogenase 2)
- HADH (hydroxyacyl-CoA dehydrogenase)
- HADHB (hydroxyacyl-CoA dehydrogenase trifunctional multienzyme complex subunit beta)
- HCCS (holocytochrome c synthase)
- HIBCH (3-hydroxyisobutyryl-CoA hydrolase)
- HMGCS1 (3-hydroxy-3-methylglutaryl-CoA synthase 1)
- HSD17B4 (hydroxysteroid 17-beta dehydrogenase 4)
- HSDL2 (hydroxysteroid dehydrogenase like 2)
- HSP90AA1 (heat shock protein 90 alpha family class A member 1)
- HSP90AA4P (heat shock protein 90 alpha family class A member 4, pseudogene)
- HSPH1 (heat shock protein family H (Hsp110) member 1)
- IDH1 (isocitrate dehydrogenase (NADP(+)) 1)
- IDH3B (isocitrate dehydrogenase (NAD(+)) 3 non-catalytic subunit beta)
- IDH3G (isocitrate dehydrogenase (NAD(+)) 3 non-catalytic subunit gamma)
- IL4I1 (interleukin 4 induced 1)
- KMT5A (lysine methyltransferase 5A)
- LDHA (lactate dehydrogenase A)
- MAOA (monoamine oxidase A)
- MDH1 (malate dehydrogenase 1)
- METAP1 (methionyl aminopeptidase 1)
- MGLL (monoglyceride lipase)
- MLYCD (malonyl-CoA decarboxylase)
- NSDHL (NAD(P) dependent 3-beta-hydroxysteroid dehydrogenase NSDHL)
- PCBD1 (pterin-4 alpha-carbinolamine dehydratase 1)
- PDHA1 (pyruvate dehydrogenase E1 subunit alpha 1)
- PDHB (pyruvate dehydrogenase E1 subunit beta)
- PSME1 (proteasome activator subunit 1)
- PTS (6-pyruvoyltetrahydropterin synthase)
- RAP1GDS1 (Rap1 GTPase-GDP dissociation stimulator 1)
- RDH11 (retinol dehydrogenase 11)
- REEP6 (receptor accessory protein 6)
- SDHC (succinate dehydrogenase complex subunit C)
- SERINC1 (serine incorporator 1)
- SMS (spermine synthase)
- SUCLA2 (succinate-CoA ligase ADP-forming subunit beta)
- SUCLG1 (succinate-CoA ligase GDP/ADP-forming subunit alpha)
- UGDH (UDP-glucose 6-dehydrogenase)
- UROD (uroporphyrinogen decarboxylase)
- UROS (uroporphyrinogen III synthase)
